Organism: Arabidopsis thaliana
Source: AGRIS AtRegNet (part 2 of 4)

DAP-seq targets, PMID 27203113, continued:
AT3G46760, AT5G26100, AMK2, CPK19, AT5G35756, ABF1, CRF4, AT3G28980, AT5G25330, THO2, AT4G08025, AT5G49470, CLE43, AT3G50290, ZF3, SSL1, RTFL20, AT5G52650, AT1G09060, HAC2, AT5G14370, AT3G01329, AT4G29920, ZFP3, AT1G70130,
AT4G03505, AT5G51105, AT5G46520, ddf2, AT1G61350, GSTU22, AT2G08986, ATPMEPCRC, AT2G33850, AT5G38730, MYB70, AT1G43810, PRXCA, DMR6, AT5G17650, AT5G25757, C2, IP5PII, AT5G22660, HAP8, AT4G09090, AT1G29240, AT3G24750, ARI9, CSLA11,
AT1G58602, AT1G57790, AT5G49110, AT5G53340, AT4G27640, MPK9, CBF1, CCD8, AT2G07160, AT1G54070, NBP35, AT4G12810, AT5G25200, PRR1, AT3G20541, BGAL4, AAP2, AT4G33440, AT4G07990, AT2G25300, AT2G46455, AT5G64450, AT3G51325, AGT3, AT4G10500,
AT3G10585, AT1G35183, AT2G41451, RLP19, AT1G51730, AT5G58000, AT4G14368, AT3G20170, NF-YB7, EXPA10, AT3G51370, AT5G11010, AT2G23440, ATM, AT5G37480, AT1G09870, AT4G08136, AT3G32925, AT2G05320, COR413IM1, AT1G50470, AT3G30320, AT2G31990, AT2G19350, AT4G38940,
AT5G61720, AT2G39000, AT1G67400, SEC, AT3G01660, APC1, WOX10, AT5G35375, AT1G48970, AT3G19550, LAS, AT2G23520, AT3G19085, AT3G56600, AT3G50295, LYK3, AT4G23493, GA3, AT5G10210, AT5G09460, AT1G51870, AT1G29041, MRLK, AT3G19460, AT5G23390,
MAP18, AT2G25200, AT5G41250, PSAH2, AT3G62010, AT2G32310, AT3G07215, DGK4, AT5G10540, RAC2, PP2-B5, GASA6, AT5G11310, FOLB2, PERK7, AT5G45440, AT5G64342, AT3G22961, ATG18C, AT1G30190, AT5G20260, AT3G24070, AT2G03770, CPK31, AT5G35603,
AT3G19230, RS2Z33, PEX5, AT3G58310, AT1G69840, AT3G14520, CPK18, AT2G35200, AT2G01330, AT5G19390, RLP55, CcdA, AT5G03880, FNR2, AT1G60160, PDIL1-2, NUDT10, KEU, AT1G33790, VGDH2, AT1G51900, TLP1, AT3G21320, AT3G47130, ZW2,
GIP1, SCRL20, AT4G16720, sks15, GolS1, MIOX4, ATXRCC1, SUB, BCA3, UBC20, AT1G11520, AT5G57330, AT4G24410, AT1G68620, AT3G17270, LDOX, DPA4, AT2G33300, AT5G59480, AT1G30925, SYP52, PRK5, AT1G52540, AT1G29710, AT5G57820,
AT3G20720, AT5G49990, AT4G14280, AT1G13920, RAV2, AT5G13810, HMT3, AT5G35170, AT1G58122, AT4G01020, AT1G35350, AT3G12830, ANT, AT3G26800, PDK1, AT1G17145, AT3G32240, AT2G35760, AT5G52530, NEK5, AT2G29820, AT3G16510, CYCB2;4, GATA29, OZS1,
AT2G27580, SCPL43, LCR30, AT3G49740, GLP6, AT5G42490, AT3G49925, AT4G29440, AT2G29280, AT2G45750, EDA14, BGLU5, AT4G08033, ASPG1, AT4G35220, GRXC2, AT4G10000, MYB28, A/N-InvA, AT5G35118, AT4G02450, PP2-A12, AT3G07760, AT5G67550, CTF7,
TZP, AT1G08340, AT5G16240, ASP1, TLP-3, RPK2, CYP707A3, AT2G04170, AT5G51110, MIR2111b, RALFL19, DRNL, ERD4, AT3G63540, AT1G62550, AT2G34080, ABCG31, AT5G49610, PAP7, AT1G63340, AT5G38250, AT5G44375, BPM3, AT5G05640, CCR1,
AT4G34220, AT2G26680, ADL6, AT5G11027, AT5G51770, SPA3, AT2G38260, NOV, SAL2, AT5G35926, AT4G17245, PAP17, AT3G16555, AT5G53490, PHT3;3, GH9B5, AT4G18260, NP1, AT1G06840, AT5G16680, AT2G12650, AT1G12380, AT5G04980, AT3G01322, LAC8,
AT4G15150, AT4G16790, UCNL, AT4G17150, AT3G12190, GTL1, AT1G27213, ALA2, EXL6, YUC2, RAD9, HEXO3, CLH2, AT1G69170, AT4G29690, AT5G61560, AT4G37445, HIR2, CYP735A1, AT1G03740, SERAT2;1, AT1G12390, AT1G10385, AT5G35720, AT3G16650,
BSU1, AT1G58130, AT5G12880, SSI2, AGP27, AT1G18910, SSP, AT3G03440, PBD1, AT1G11690, AT4G02210, AT5G28523, AT5G37310, AT3G28155, AT2G18600, NF-YA2, AT2G10710, AT5G45745, AT3G29180, AT5G18940, AT3G02700, AT4G13230, AT5G23212, RTFL16, PAP8,
AT4G02320, AT1G68240, AT4G01130, AT1G17620, GDU2, AT3G19400, AT4G29950, LSU4, AT1G67410, PUB18, AT3G23840, NIP1;2, CYP81D11, AT2G40230, AT3G11591, UGT84A4, APO2, NAC077, AT2G34170, AT3G45275, TAS3, AT4G30662, AT2G20362, SWEET1, AT5G23340,
AT1G30945, MIR776, AT1G35330, AT1G09160, AT3G49330, AT3G03580, AT4G35530, AT3G42350, GT72B1, AT1G32670, AT5G50170, AT1G19710, AT4G00560, AT1G03580, AT4G09190, TCH2, SVL1, AT3G06070, AT1G62420, TIM8, AT2G15640, AT1G31530, OBP3, AT2G38646, HA7,
HESO1, TGA7, PXY, ARF18, BGLU3, AT1G73040, AT5G18130, AMT1;3, AT3G29300, UTR3, AT1G26930, AT1G26270, AT1G18950, UGT85A7, AT1G30860, ALDH11A3, ABCG13, AT5G02502, MAPKKK20, MKK9, AT4G28890, AT3G60210, PFA-DSP1, AT3G58270, CNBT1,
RAB8C, AT5G45085, AT3G42890, AT4G24160, AT3G62730, AT5G11360, AT4G36515, AT1G12990, MYB118, CIPK18, MYB42, AT1G33490, AT2G17500, RK3, VSR1, AT2G29930, AT1G06020, SHW1, PEPC1, AT5G44705, MSRB5, AT3G56350, AT2G15630, AT5G26286, PGSIP8,
AT1G74770, AT5G41110, AT2G40070, FaTA, AT1G61710, AT1G29720, AT1G45063, AT5G62140, AT2G19210, AT3G45851, AT1G32030, SULTR4;1, AT1G08310, CSLD6, CIPK23, AT1G20810, AT3G62630, AT3G52460, AT5G16920, CNX1, RL5, CYP718, AT1G07920, AT3G47295, DIS1,
AT4G17410, RAB7B, FRO3, AT4G36700, AT3G53840, AT1G05785, AT2G42950, AT3G05155, NSP2, AT1G69730, ATU2AF65A, AT2G28200, CYP78A5, AT2G31080, AT1G52440, BZIP60, AT2G04625, AT2G32470, ABCG16, AT3G28570, BLH5, AT3G04780, FKF1, AT5G59080, PHT1;7,
AT3G42190, AT1G61270, AT1G29460, AT2G13146, AT4G39140, AT4G05220, VPS26A, AT1G21260, AT1G80130, SLAH2, A7, AT1G67910, AT5G51280, AT3G47670, AT5G24620, AT5G66815, AT3G26470, AT2G29010, AT1G76370, CSLD4, AT5G61750, AT5G02385, AT3G23620, AT2G02370, AT2G43140,
CYP96A10, AT4G05510, AT4G09987, PDF1.4, AT3G28600, GPAT6, AT4G34170, SCL21, AOX1B, AT5G42223, AT3G53100, AT5G32702, LINC1, FIM1, AT3G20280, AT2G41480, GBF4, AT5G42680, BRL1, scpl10, AT4G29710, RGP4, AT1G53550, IQD14, CRT1b,
AT3G47050, AT2G40620, AT5G24915, AT4G31150, AT3G53820, UGT76C1, AT4G17470, AT3G59080, AT2G34357, AT5G15120, Tic22-III, AT1G69572, AT2G17060, AT2G35382, AT4G35160, AT5G63710, AT3G63050, CIB22, ATK3, AT3G27390, ARABIDILLO-1, AT3G23255, HO3, CCR2, AT3G09760,
SYP61, AT4G10160, GID1C, AT2G06260, RMR1, AT2G05740, AT1G65750, CER2, AT3G10986, AT2G43932, NUC, AT2G05025, AT1G30090, TPL, AT5G38975, AT4G11800, AT1G23030, AT2G22180, AT1G67010, AT5G39670, AT2G24760, AT4G33565, AT5G37930, AT1G28260, AT4G33590,
ILL5, AT5G26912, AT5G67390, MLP328, LpxB, AT1G35210, AT4G01230, AT4G12740, LCR61, SK19, AT5G35050, AT3G59350, NAC3, AT3G23530, AT5G61940, EIR1, KPL, AT2G23755, AT5G13130, G2484-1, AT3G29260, AT4G08032, AT1G28306, TAT7, AT1G49610,
scpl48, AT1G17780, AT1G12855, PRX52, VAB1, GMI1, AT1G47880, TRXF2, AT4G38900, IAA2, AT2G44735, AT5G26114, AT5G14910, AT5G04810, PIMT1, BBX26, AT5G28885, CYP705A30, ESK1, AT1G58280, SRF5, NIP5;1, AT3G28850, MRH6, AT1G27100,
AT2G27830, AT3G41768, CTEXP, AT2G11880, AT1G66110, DUR, EXO70H4, AT3G49480, AT5G33370, AT5G56810, AT4G16410, AT5G23910, AT2G40450, AT4G12690, AT3G43358, AL2, AT5G06220, AT1G29760, AT1G78230, AT4G01260, LAC2, ATBCAT-5, AT4G17680, AT2G34610, AT1G14210,
PES2, RUS1, AT5G37980, XRN2, BGLU1, AT2G30540, GLIP7, AT2G26130, AT1G20790, GAUT2, AT1G04770, AT5G13240, AT5G59690, AT1G65875, GSTU1, AT5G41320, ADC2, OFP16, AT4G15120, AT1G34420, AT1G11850, emb2734, AT3G46260, AT4G14380, AT4G20200,
AT3G22560, FAR7, AT1G28190, AT5G53790, NAC038, AT5G18460, AT3G17845, AT1G65481, AT3G31915, AT1G73860, UGT73B5, AT5G55040, MYB3, ARI11, HEMA2, LARP6c, AT1G36260, ORP1D, SEC1B, A/N-InvD, AT1G73020, CLPB4, AT2G28770, AT3G20030, AT1G20540,
AT2G31725, CID7, AT1G61360, AS2, AT3G45050, AT4G31398, AT2G28150, KMS2, IRX1, AT1G50100, AT2G35380, AT1G04910, AT4G18250, AT3G22910, AT1G28180, AT3G28490, AT4G08596, LCR19, AT3G59310, MIRO1, HINT3, RHA2A, CAX7, CYP71B2, AT2G36695,
AT2G32150, PDF1.5, TT10, AT4G29990, PnsB2, AT2G37120, AT1G03020, AT3G06780, AT1G64620, SAUR68, LPD1, AT4G21215, AT3G11740, AT5G12900, GulLO3, AT1G29490, AT1G15760, AT4G08360, AT1G22490, AT1G16210, AT2G23060, AT1G38430, PHYA, AT1G43171, AT1G04390,
AT1G33910, AT5G47635, AT2G42550, AT3G55190, CPB, NCRK, AT3G27050, AT1G26890, AT1G32700, AT3G13820, FP3, CRR7, AT4G32470, UGT76B1, AT5G41170, PKDM7D, AT3G14580, AT3G19010, AT5G55780, AT2G28460, AT3G06310, AT5G10750, AT1G40104, TTL1, AT3G14760,
AT1G20530, CXE20, AT2G31850, AT1G18980, AT1G31163, AT1G68140, AT3G13010, AT3G60961, PDF1B, STY2, CCL, AT3G44220, AT5G22460, AT2G10450, SWEET17, AT5G40510, AT1G02540, ERF104, AT5G09770, AT1G14710, AT1G54850, AT1G67170, AT3G28315, AT4G04100, AT3G48523,
scpl33, HOL3, AT5G54045, TLP5, AT4G26770, AT5G33270, AT3G14120, SNRK2.5, CYP83A1, ARR6, NTL, NAC014, NAC103, AT5G58840, AT4G26485, AT4G31690, UCC2, IBR1, CYP704A1, MCA1, AT2G44220, AT5G61510, AT1G33350, RHS13, AT4G17800,
AT4G29930, AT4G01515, AT2G33430, AT4G14720, AT5G23510, AT5G03668, AT5G56960, AT4G22730, AT3G05470, AT4G25310, PERK4, AT5G54700, AT5G61110, AT2G17050, LHCB2.2, IAA15, AT5G25320, AT2G27900, RHS8, MEE15, AT5G07310, AT5G53635, HIRA, AT5G44418, XDH2,
AT5G43790, NdhT, AT3G06778, STE1, FLS1, AT5G24390, AT5G35339, HSFA9, AN, AT5G15690, AT2G37440, OFP13, DREB19, AT1G44830, AT4G37850, AT5G23100, AT1G31910, EMF2, AT2G10340, GAE4, AT2G31460, AT3G30805, sks16, AT5G52420, HLS1,
AT3G11673, CR88, AT4G06548, AT1G30170, GDI, AT3G57020, AT5G37920, AT5G29029, AT1G64295, AT2G31940, AT5G25475, AT3G07510, AT3G25470, AT5G37478, AT1G52155, ARO3, AT5G17610, AT5G64090, TAF4B, AT3G03000, Kin3, PAB5, AT3G33530, AT1G09400, HAB1,
AT1G34100, AT5G37540, AGL102, AT4G09587, CINV1, HO4, RALFL15, IRX14-L, AT2G43871, AT5G46490, PLT1, AT2G10014, AT3G28670, HTA6, AT1G26190, AT1G11030, ABCG5, PnsL1, AT3G15700, AT4G08555, LZF1, AT5G56370, UBP18, XIC, AT1G68845,
AIL6, PAB1, PFT1, AT1G80150, AT4G38932, DGS1, AT1G47570, AT3G15080, AT1G62225, DML1, AT1G22180, AT3G26440, AT3G45560, CAM3, AT4G18255, AT3G49220, AT3G27950, AT4G36860, HRGP1, AT3G59510, HB-3, AT2G43340, SEC15A, SPDS3, AT1G63350,
G3Pp2, VOZ2, AT2G30060, GBF3, ARF16, HK5, AT3G25490, AT1G76590, AT1G48422, AT4G05460, AT5G64650, AT3G50400, LOX1, AT5G40190, AT2G33855, MYB52, AT4G14740, AT1G17340, AT4G18380, AT5G40382, SON1, AT3G24780, AT3G02690, AT2G11220, AT5G19050,
AT5G39920, OEP37, AT5G04050, AT1G57660, XTH14, AT1G52060, EXL7, AT4G07803, AT2G19755, AT3G04470, AT4G14905, CHX16, AT4G36130, AT4G36420, NF-YA8, AT4G15270, AT5G56520, AT5G04460, CML42, AT1G49280, SDG21, AT1G30760, AT2G46493, AT4G24175, PDX1.2,
ATCHR12, ATCSLA09, AT5G24820, AT5G60090, GLR2.2, AT4G20160, AT3G29060, ABCB15, AT1G07120, AT3G09950, AT4G05470, AT2G31820, RUS6, SEH, AT3G28170, AT5G36296, AT4G03827, AT3G13600, AT3G43251, POP2, CYP707A2, AT1G35170, MIR167c, AT3G11510, AT5G55640,
AT1G20770, GA1, LOG4, AT3G15518, ABCB17, MEE20, IMPA-1, XIP1, AT1G55530, AT2G33780, AT3G10060, AT1G78400, AT5G49640, PUB24, MIR169b, ARR9, AT3G46930, LRX1, AT4G05340, AT4G32790, AT4G38340, AT3G18050, AT2G06060, AT2G24580, AT2G01275,
SYP43, MYB16, AT3G22720, AT3G12775, IDH-V, CCB1, UGT84A3, PSBO2, PAD4, AT4G19460, AT1G22160, MSL5, DFO, AT5G02660, AT3G54802, AT3G18720, FYPP3, AT4G17670, AT2G27430, AT5G06265, IAA14, UGD3, AT5G06730, ANNAT4, AT1G53190,
AT4G08540, AT4G01090, AT3G50180, AT5G14110, AT3G28790, AT4G28410, AT2G22960, AT1G16705, AT5G05280, AT3G59765, AT1G66810, AT1G53540, AT3G10460, AT3G54100, AT1G58040, CYP710A1, AT3G47400, AT4G09130, AT1G37120, IAA19, AT3G02740, TBL15, EXO70F1, AT2G03750, AT3G14960,
AT3G27180, HB51, SERAT2;2, AT3G19300, AT1G53410, AT2G02960, AT5G27930, AT5G48680, AT5G46874, AT4G06530, AT1G76630, AT3G44935, VSR6, AT2G36570, CML23, GPS1, AT3G27880, AT1G19330, AT1G16560, RL2, AT1G35420, RPT2, CLPS3, AT2G38090, AT5G17460,
AT1G35340, GCD1, TPPB, AT1G59860, PHE1, AT1G03935, AT5G62720, AT4G33490, AT1G11340, AT3G52565, AT2G12670, AT3G57930, AT5G44894, AT2G05350, NAC045, AT5G32975, AT1G18270, RH1, AT3G08490, DGL, AT1G52360, ABCI9, AT5G45320, IRX3, CLE40,
AT2G07811, GRIK1, AT1G22290, NIP1, CCR4, AT5G17730, AT1G57565, AT2G41390, PIL2, LTP2, AT1G54600, AT1G77932, CIP1, AT2G35585, AT1G30755, AT1G51802, AT1G31300, AT3G07260, AT5G42677, AT5G54240, AT3G47560, AT5G03890, RHA1, CPK16, AT1G05270,
AT1G29020, AT2G23710, EXT13, EMB2083, TGA1, AT3G51410, AT3G28412, AT5G46910, AT2G39865, AT5G07610, MSRB7, AT3G59330, AT4G15010, CIPK20, CYP86A1, AT3G28193, AT1G49350, RHD1, AT3G15040, AT4G31805, AT5G07030, CYCA2;1, AT3G45555, AT3G46710, AT1G19020,
AT5G29560, RGD3, BPC5, AT3G57800, TRM6, AT3G52440, PLDGAMMA3, ckl7, AT1G75510, TIP5;1, AT4G16490, GGPS4, TET8, AT3G15605, AT3G50090, AT5G59130, AT1G61490, LCV2, AT3G15280, RABA4B, AT1G35333, AT5G58450, HYL1, OTLD1, AT5G41950,
RSL1, AT4G21640, GLR1.1, ACR9, AT5G29015, KAT5, AT1G10820, AT1G05960, FAD2, AT2G28870, AT1G80430, AT2G36940, AT1G61500, AT1G22440, MUB6, AT2G37650, AT3G21338, AT1G69160, CYCD3;1, AT5G65250, AT5G48730, PIL1, ZIP5, AT5G60260, AT5G60520,
EXPA11, RABH1e, AT1G49560, scpl44, RALFL16, AT2G47540, WR3, AT1G22170, CRK42, FAF4, PP2-A13, AT3G62790, AT5G41590, PAL4, AT1G14390, SCPL7, AT4G22560, AT5G11820, AT3G51110, AT2G12160, AT3G42390, AT3G62529, BBX21, AT2G01818, XYLT,
AT4G24880, ABCD1, AT3G14410, AT1G17930, MIR406, AT1G10300, UMAMIT46, AT1G61740, AT2G03740, AT4G10470, YSL1, AT5G61910, SPHK2, HIR1, AT4G08450, CYP705A24, AT2G30430, AT1G03390, FIB2, AT3G47000, AT5G49040, AT5G48940, AT5G43820, AT3G45965, KCS8,
ADF5, GH9B13, AT5G36990, AT1G79030, CPK2, AT3G60710, AT5G46420, AT1G17270, CYP71B37, ckl4, EDA24, AT3G27900, LUL2, AT5G44990, AT1G05085, AT4G22580, DUF2, AT2G04260, AT2G43865, LETM1, AT1G25370, RTFL15, AT2G39040, AT5G25400, AT1G36880,
BRL2, MYB32, SGP2, AT3G43710, AT4G09840, AT5G10110, AT3G62890, AT3G61690, AT5G54100, AT1G54790, AT1G32860, AT3G30145, GIS, NAC083, AT4G18340, ckl12, BEL1, AT5G43640, ARD4, AT5G08750, AT3G52900, AT5G19890, AT5G08540, bZIP43, AT1G76892,
AT5G48500, IGMT1, CAB3, AT1G29200, BPM4, AT2G22530, AT5G26790, CLE4, AT1G67390, VAB3, AT1G34070, AT2G18876, AT3G21670, AT3G11300, AT4G27270, AT3G26100, AT1G03660, AT1G50870, AT1G53260, SUVH1, FKBP15-1, AT3G49630, AT5G55960, AT1G80750, AT3G19370,
ATXR2, AT1G80940, AT1G50280, AT3G56060, AT1G53360, AT5G18220, AT3G45180, AT5G67540, MUG2, AT5G25260, AT2G06910, PRA1.B3, AT5G25310, AT5G15940, AT5G52850, AT2G25430, AT2G39130, AT4G20190, AT1G29010, NAC13, SUO, AT3G51580, FRU, OZF1, AT3G54800,
AT5G46950, AT3G61390, AT5G09270, AT5G15390, AT3G43622, AT1G65050, ABCB11, AT1G12244, DAN1, AT1G31760, AT5G16100, AT1G50680, AT1G19230, AT3G59640, TT1, SUVH7, AT5G52820, AT2G07716, AT5G42410, AT5G44690, HAM1, AT5G65840, PIF7, AT2G05360, AT4G11405,
AT3G52320, AT2G39805, BGLU7, AT1G19340, ERD5, AT5G17600, AT3G16880, ARI6, AT3G17365, CYP94B2, AT1G78030, AT3G58720, CNGC17, AT1G21925, GLR3.6, AT4G24790, AT5G37790, WNK5, AT2G25070, AT5G10160, AT3G45790, AT4G18395, AT5G55900, AT3G44093, BGLU2,
SCAR4, AT1G10610, AT1G54445, AT1G09680, TBL33, AT1G55615, AT4G06537, AT1G30720, AT1G02575, AIR3, ASN3, AT2G31860, AT2G24080, ORP1A, AT1G64035, PRS, ICL, AT1G50732, AT5G63460, AT3G13780, BCAT-1, MO1, AT5G58412, PSK6, PAB7,
AT5G49770, AT2G44200, LPLAT1, AT3G08947, ROPGEF8, NAC097, CYP71A20, AT3G22600, AT2G23870, AT5G18090, RBE, AT2G25530, AT4G23030, NAC093, ATBFRUCT1, AT5G45276, CDC2, AT1G56080, AT5G60350, TAF11b, AT1G30830, GSR2, AT2G41945, CRK25, ML4,
AT1G30640, AT2G28510, AT1G24405, AT5G46600, CYP71B26, AT5G38370, AT2G16050, AT1G07220, hemf2, AT5G45469, AT5G36230, AT5G51780, ARF4, AT4G00305, AT2G40711, AT5G44680, AT4G32820, TBL35, LSH10, AT1G34470, AT1G30250, TIP2, AT2G17036, AT4G03370, AT2G21420,
AT1G23810, SK2, PDAT, RLP22, PLL3, SRO2, AT5G62865, AIRP2, VDD, MIR156h, MIR319b, AT2G30105, AT4G09630, QUL1, AT2G14370, ATRER1A, UCN, AT4G01410, ST2A, FRO7, AT5G53030, AtCDC48B, AT5G38005, AT1G69990, PDLP2,
CSLG1, AT5G34846, AT1G13605, AT1G05700, AT5G05130, AT4G09120, AT3G07273, AT3G13965, AT2G19890, AT4G13620, AT1G35430, AT1G21510, AT5G08630, AT4G06701, AT4G20095, ATPMEPCRD, AT1G71940, AT4G19730, ATI1, AT5G07910, AT3G59450, AT2G13720, AT3G47875, AT3G02280, AT1G69420,
MAKR6, CYP5, LCR25, GCL1, AT5G07090, AT3G23950, CLE1, AT1G12423, AT2G38820, EGY1, AT2G18010, AUD1, AT4G25740, CYP71B29, bZIP3, AT3G59000, CYP76G1, DIR5, PPC3, AT2G14440, AT5G01020, AT5G25840, P1R3, SDH1-2, SS3,
AT2G44195, ASE3, AT2G34620, EMB2271, emb2444, AT5G64735, AT5G03545, AT5G13100, QKY, KNAT4, AT5G64910, AT5G13210, TON1A, MAP65-1, ETT, AT5G26300, AT2G17442, AT1G13050, AT3G10890, AT1G62480, SUC2, FBP, AT1G77220, AT1G64100, AT2G18969,
BRG2, RAB28, AT3G27870, PLC8, SWEET11, FUT2, AT2G31700, AT1G76920, MAK10, AT1G58265, NAC006, MIR850, TPX1, BLH4, AT2G18930, AT1G31080, AT5G04170, HB23, FAF3, AT5G51190, AT1G19320, AT2G36325, AT5G61260, AT2G02170, AT1G19620,
AtATG18a, AT3G18282, TIM17-1, AT2G47890, AT5G25422, AT3G57970, OXS2, SDR2, MIR853, AT2G27440, AT2G26390, AT1G12590, AT5G25420, HCEF1, CLE3, AT3G47180, AT1G49110, AT3G09140, FD1, AT1G24030, PYK10, UXS3, VPS24.1, AT1G24430, AT1G28600,
MFDX2, AT2G15830, AT1G13609, AT1G19310, TBL8, AT4G12790, AT3G10590, BT1, MYB86, AT1G68470, AT1G70150, AT4G33310, AT3G31908, AT3G01085, AT1G66450, AT5G22390, AT4G10540, AT3G05858, AT2G40116, AT1G68970, GlcNAc1pUT1, AT3G04590, AT4G05430, AT5G48630, scpl18,
AT3G14380, AT5G38020, AT3G44757, NDB4, AT4G32330, AT3G56180, AT1G78140, AT4G16150, SHP1, AT2G18750, AT2G21510, WRKY36, LRE, AT4G16930, AT2G28315, CRL, AT1G65570, ESM1, AT5G28150, AT3G33055, MKK7, GSL11, NAKR2, CPK34, GATA20,
AT3G16210, AT1G51030, EMB2107, AT5G65170, FLA2, AT2G44940, ABCB2, AT1G21738, IAA28, COW1, AT1G47370, AT5G09940, AT1G55175, AT4G21700, AT3G49070, SRF7, AT2G40360, AT2G03010, AT1G18490, BTI3, AT1G26640, AT5G39480, CYP707A4, GrxC5, AT2G36810,
DFL1, AT1G22460, RAC10, AT1G27860, AT3G48240, AT2G05580, AT5G39865, AT4G01490, AT1G72460, AT2G15510, MLO10, CALS1, AT2G16860, AT3G04270, CYP708A3, AT3G32360, AT1G66760, AT5G45475, MEE48, AT5G35615, ALMT9, AT1G60783, AT2G15120, AT2G03280, AT5G62750,
AT3G05910, AT3G22133, AP4.3A, AT5G24775, AT3G55646, AT1G70420, AT4G28162, AT3G50280, AT3G03870, AT4G11810, AT1G78265, AT3G55720, AT2G12320, AT5G16450, AT1G26796, FHL, BAK1, PUM11, TCP24, GH9B11, AT4G33160, MAD2, WAKL2, AT1G53690, AT5G63340,
AT4G06700, AT2G04070, CLE41, AT1G09460, scpl46, AT3G24255, PSBY, AT2G20350, CA2, AT2G40081, AT2G18780, AT5G57080, AT3G05905, emb1187, AT1G54035, AT5G47225, AT1G52550, AT5G14995, AT5G51840, AT4G33467, AT5G05550, NAC048, AT4G19112, AT3G50625, HA6,
AT3G01950, Toc90, AT5G38960, AT3G43220, ZF14, ATTPPA, AT3G49040, AT1G60340, AT5G44345, AT3G06240, AT2G02030, LOG2, PUP18, AT1G51480, AT5G04347, AT3G14855, AT5G08010, AT4G20210, RALFL6, AT5G28145, AT4G21250, HBT, ATL1F, AT3G45310, AT1G49740,
AT4G12050, AT2G35208, ARAB-1, AT2G04820, MYB25, CLE26, AT4G33666, AT2G40765, AT5G57760, AT2G12170, AT3G15350, AT3G11490, FBS3, AT3G27400, AT2G42720, AT5G31807, AT5G11242, AT4G24320, AT5G24205, emb2410, AT4G16024, AT1G28160, AT2G16380, AT2G41780, AT2G37370,
AT3G42800, ALG10, AT2G38500, AT5G48710, emb2731, AT2G33490, HYH, AT1G13000, AT1G29220, SHT, AT5G24316, AT4G00840, AT3G09032, AT2G40095, PMSR4, AT3G22104, AT1G56230, AT4G10925, AT5G07850, MAM1, MIR159a, AT4G04750, AT3G11420, AT3G23880, AT5G53048,
PTR4, AT4G24780, TPS21, AT5G59670, AT3G57157, AT5G58120, TRFL8, AT4G22790, IRX12, AT4G35380, scpl20, AT4G39700, AT1G28350, AT3G45330, WRKY61, FAS1, AT5G49790, BGLU46, AT5G01430, NPGR2, TIM44-1, AT3G53400, AT5G62760, AT4G08108, GLR2.7,
AT3G24615, HOG1, AT2G16750, AT5G06610, AT2G26730, AT2G38370, OSB3, AT5G39850, AT4G18650, AT2G40560, AT1G64625, AT3G30280, AT4G09950, DOF1, AT4G15060, AT1G66855, AT1G62840, AT4G12735, AT1G62320, AT5G20160, WPP3, SVL2, PAC, AT2G28390, AT4G24130,
TTN1, AT1G28640, AT5G52270, AT3G61960, AT1G09410, HSFA7A, AT4G12520, AT5G04830, ARV1, SCRL6, AT3G63290, AT1G51805, AT3G14490, AT5G35510, CID5, AT1G06923, AT2G36950, WOL, ERD1, ARV2, DEG3, AT5G14940, ICK6, FLA12, AT3G62380,
AT4G20770, GH3.17, AT4G03220, AT2G23230, AT2G35480, AT1G21400, AT3G42130, MYB46, AT1G59790, AT1G64380, CRD1, AT3G02480, AT4G37240, AT5G34920, AT5G08305, AT1G31990, ELF8, AT4G18540, AT1G32172, AT1G80960, AT1G27290, GNA1, SMP1, AT3G11415, CSLG2,
AT5G06350, AT4G26910, CPK24, AT4G22640, AT5G17090, AT1G51745, AT1G73180, STH, SHL1, AT1G14670, AT4G36230, HMA5, AT2G04500, AT4G08630, AT5G62065, BGLU18, AT5G66540, WNK1, AT1G66780, DOGT1, AT4G21902, SEC6, AT4G03930, EXPA1, GA2OX2,
AT3G53668, OPT5, AT1G44191, TMK1, DSK2, AT2G48075, AT5G61570, AT2G24696, AT3G22770, AT1G77020, AT4G04423, AT3G30335, CSLC04, AT3G05180, AT4G12090, AT4G19820, BLOS1, AT3G06180, AT3G51730, AT3G50665, AT4G00610, AT3G44713, AT3G23460, PDE247, 4CL1,
UGT76D1, AT2G18193, CAT9, CLE25, AT2G43450, ECA1, FAF2, AT1G56290, AT5G17360, AT1G17130, HDG1, AT5G58410, AT1G22570, PHT4;6, RSL4, AT1G33055, LECRKA4.2, FANCM, PGR5, AT3G29075, ROPGEF10, RFR1, CYP706A6, AT1G52560, AT2G19806,
AT5G53020, AT1G32730, AT5G43520, AT3G11285, AT5G57510, AT2G06770, AAE2, MEB1, PUP11, AT5G09430, SULTR1;3, AT5G47620, AT1G62220, ENP, GSTF4, MS1, AT3G46385, AT5G67385, AT5G46660, AT1G45010, GLX2-4, CTL2, AGL66, AT1G23790, PDIL1-3,
AT5G57410, AT1G21529, CEG, AT3G61678, AT5G43211, AT3G61930, NUDT6, TPS4, CRK10, PRT6, AT5G41730, AT2G21680, AT1G67510, AT2G05040, PPDK, CSLE1, NYC1, AT5G44220, RHL41, AT3G52800, AT1G68490, PHO1;H1, HST, AT2G34350, AT2G27790,
AT5G24840, HDK, AT4G30940, AT4G22800, ABR1, AT5G10690, NAC101, AGC2-1, AT3G09970, AT4G02090, AT3G14340, AT3G01516, AT2G13500, AT5G26990, AT4G09690, AMT1;1, AT1G69570, AT5G13260, EIL2, AT1G60750, AT4G36210, AT2G19160, ZFN2, AT4G11700, AGL94,
MEE18, AT3G17640, AT1G66190, OPR1, ALD1, AT5G52980, AT1G62880, AT2G16730, AT2G18721, AT4G27610, AT5G50340, SNC1, AT2G32200, AT1G53430, AT2G42460, AT2G28320, SYP112, VEL2, AT3G28420, AT5G22540, AT5G41840, AT3G59170, AT2G10610, AT4G04940, CIP7,
AT2G40130, AT4G14500, NAC096, AT5G23360, RTNLB3, AT5G20870, AT2G28140, AT1G55770, AT4G24170, AT5G09462, IQD29, GSL03, NAC064, AT1G20100, AT4G19045, AT3G02468, AT1G72620, AtIPCS3, AT3G25030, AT2G24700, AT5G37590, PBS2, AOR, AT4G24231, COL1,
5PTASE11, AT1G23770, AT5G64690, PEN3, TED4, MC5, AT4G31440, AT2G16990, AT1G60680, AT2G22050, SPP1, LBD37, AT1G64830, AT5G04030, GDC1, AT1G06420, AT2G29040, AT5G25102, PUM15, SAG13, AT2G04495, AT1G36360, AT3G58360, AT3G55760, AT5G53820,
AT2G14500, AT5G66180, AT2G28060, PRK4, AT3G25597, AT4G37660, AT1G68730, AT5G62420, AT3G23480, AT1G52620, IQD13, AT1G28020, CESA4, ACYB-2, AT2G41910, STP14, AT5G45840, AT3G55780, AT5G38610, AT4G10650, APK2B, AT5G25290, AT2G26440, YAB2, AT1G28610,
AT3G42550, AT4G08530, AT2G33205, AT5G58784, AT4G25260, AT4G08640, AT5G56440, CYP706A1, DFR, AT5G60530, AT1G36060, AT5G66050, AT1G44130, ARI13, AT5G45850, AT5G67340, AT3G26390, EXPA12, AT1G11265, AT2G25735, AT5G64420, AT1G06370, HA5, RPT4A, AT3G14595,
FTRA1, AT1G06540, AT5G54661, AT5G55330, AT2G46940, AT1G30310, AT5G62280, AT2G19140, AT2G33830, AT1G06148, AT2G30032, AT1G67635, AT2G35080, AT3G55672, PLDP2, AT5G19030, AT1G11940, SMT3, SBT1.3, AT1G23910, AT1G14260, AT1G52343, AT5G58830, AT4G21420, AT1G16960,
AT1G23150, AT5G05420, PLA2-ALPHA, AT1G66940, AT1G61730, AT3G29034, CYP76C4, AT4G22185, AT1G19960, AT5G04690, AT1G75070, AT3G01324, AT3G62620, AT5G28190, AT5G35200, SAC51, AT5G40290, PP2-B14, AT2G33000, AT1G63860, AT1G69680, NAC086, AT4G17420, AT3G24760, AT5G27230,
AT1G17600, AT3G07070, MAP65-9, HCF106, EMB2024, AT4G21366, UGT74B1, AT3G48209, AT2G43610, AT5G60680, AT3G42430, BIP2, AT2G21220, AT1G52050, GAE3, SCRL23, AT1G10490, AT2G26511, RPL34, AT5G55510, AMY1, GXMT1, AT2G03240, CPL5, SAP7,
AT1G36730, AT3G06590, AT5G31821, KAC2, AT3G56930, AT2G26450, AT4G08657, AT1G29650, BBX29, CDT1B, AT3G57160, TEJ, CCP3, ZW9, AT2G18860, CYP709B3, AT1G66490, AT3G61310, AT1G45207, HA3, ECA3, AT3G29779, AT4G17900, WES1, AT5G56990,
AT4G18823, AT3G48275, AT1G55700, AT3G47030, AT2G30550, AT1G13830, VOZ1, AT5G19440, CES, AT2G36690, AT1G31040, AT1G12080, AT1G75860, RLP48, AT3G27770, AT1G36190, cwINV6, AT1G69630, AT3G45850, AT3G14170, AT2G42920, MYB85, SEC3A, AT1G20735, AT5G11460,
ULP1A, TTL2, RABH1c, AT2G25120, AT1G72350, ZPR3, AT1G10455, AT2G30090, AT1G41760, HDA9, AT4G08380, CRR28, AT1G53543, AT1G55265, AT1G32930, AT5G55970, ENODL16, AT5G41774, ABCC11, TK1a, AT2G21440, AT5G04386, AT5G20100, C/VIF1, NAC036,
AT3G01850, TPS8, AL7, AT5G52355, AT3G26250, AT1G19390, BI1, GLA1, AT1G53010, AT1G10810, AT1G51290, AT3G05685, CES101, TBL37, AT4G35985, AT2G34540, AT2G42990, UMAMIT16-psi, AT1G29110, PRMT6, ARI16, AT2G03250, AT5G15360, AT2G42900, AT1G14686,
FLP1, AT2G06845, VAMP727, OFP7, AT2G44730, AT2G18200, AT4G27570, BOA, AT5G11840, AT1G64880, AT2G15910, AT5G62970, DOT5, CHAT, BSK1, Erv1, AT2G02780, AT1G03230, AT5G45190, ADPG1, BBD1, TBL26, AT1G79160, AT1G49100, AOP3,
ALDH3H1, AT5G35737, AT5G12940, AT1G42980, AT5G14710, AT2G44830, AT1G53660, AT5G63900, AT1G49260, AT1G80540, AT3G20640, AT2G25360, AT2G03200, AT5G52700, AT5G49170, CYP707A1, GASA4, SBP3, AT3G21330, Cand2, RABA1g, GATL2, AT5G47818, AT4G22065, AT1G34490,
AT1G42350, CYP71B27, VRN5, AT5G09461, AGL23, AT3G11070, AT4G12115, THA1, AT3G12880, BLH3, AT3G09385, AT1G26450, AT1G11810, AT4G14460, ACA1, AT1G20360, PAP15, AT1G06590, AT5G59930, AT3G52700, AT4G16500, AT3G10540, KP1, AT5G54450, AT3G17550,
MIS12, AT3G22970, AtPOT1a, AT2G34510, AT5G62576, AT2G15610, AT3G42460, AT3G45930, ABCA9, CPK14, AT3G02670, AT4G33840, AT4G26385, EXPA15, AT5G61240, TPR14, AT5G66340, AT5G59450, AT3G54930, APS1, SR1, AT5G09280, MAPKKK17, AT2G45850, EXO70H5,
RLP1, NPY4, AT4G16165, BRK1, EDA31, AT5G04000, AT1G76770, WAK1, AT1G25275, RBOH F, RVE2, AT3G13480, AT1G67240, CPZ, AT4G15975, INV-E, AT1G46912, ATM1, AT2G26790, AT3G21210, AT5G53830, AT4G27300, ELP1, AT2G43700, AT5G07215,
AT3G24230, AT2G22620, AT4G13540, AT4G26470, AT3G47150, NAC057, AT2G40004, HSBP, UNE17, BZIP24, SWEET2, AT5G55520, AVA-P4, AT5G43870, AT3G06410, AT4G13710, AT5G44400, AT3G61720, AT2G22955, TLP4, NAC067, AT3G01190, AT4G18282, ABCI10, AT3G51265,
AT5G03820, AT2G46192, AT4G16030, AT5G32630, AT2G07150, AT3G06670, SOB3, AGAL2, CSLB01, SNZ, AT2G27520, AT1G14250, AT4G17453, PBCP, AT3G24040, AT5G65860, AT2G16955, AT2G33710, DWF4, OPR3, BHLH32, AT5G41620, AT3G04750, LAZ1, STY1,
AT3G50840, AT3G61947, AT1G32910, AT5G23830, AT5G13350, AT1G50930, AT2G40630, AT2G32710, MEF18, ETP2, AT4G14230, LUL3, AT1G57850, AT3G10910, AT1G79640, APS4, AT2G20720, AT5G45720, SCPL51, ARAC5, AT1G04720, AT4G13790, ERF71, TBL9, PSBP-2,
AT5G38275, AT2G21560, AT5G37450, AT3G03960, AT2G22426, AT1G19690, AT2G30820, AT3G54040, AT3G45680, ADT5, GLU1, HK2, ATM2, AT3G26350, AT1G52191, AT5G03930, AT4G12423, ABS2, AT3G59590, AT1G15920, AT5G39940, APG8A, AT5G23280, AT4G06678, AT2G25565

Transcription factor: NAC071 (AT4G17980)
